GO term: G protein-coupled amine receptor activity
Species: Drosophila melanogaster
Database: Gene Ontology annotations
Description: Combining with an extracellular amine and transmitting the signal across the membrane by activating an associated G-protein; promotes the exchange of GDP for GTP on the alpha subunit of a heterotrimeric G-protein complex.
Identifier: GO:0008227
Synonyms: amine receptor activity, G-protein coupled; G-protein coupled amine receptor activity
Parent terms: is a G protein-coupled receptor activity
Child terms with annotated genes: adrenergic receptor activity (2); octopamine receptor activity (7); G protein-coupled serotonin receptor activity (8); tyramine receptor activity (3); G protein-coupled acetylcholine receptor activity (3)
Aspect: molecular function
Evidence codes: IBA biological aspect of ancestor; IDA direct assay; ISS sequence or structural similarity

Genes annotated directly (18):
- Octbeta2R (Octopamine beta2 receptor): enables, ISS PMID:10908591
- 5-HT7 (5-hydroxytryptamine (serotonin) receptor 7): enables, ISS PMID:12163486
- TyrRII (Tyramine receptor II): enables, IDA PMID:23356740; ISS PMID:10908591
- Dop2R (Dopamine 2-like receptor): enables, ISS PMID:10908591
- 5-HT1B (5-hydroxytryptamine (serotonin) receptor 1B): enables, ISS PMID:12163486
- mAChR-B (muscarinic Acetylcholine Receptor, B-type): enables, ISS PMID:10908591
- TyrR (Tyramine receptor): enables, ISS PMID:10908591
- Octalpha2R (alpha2-adrenergic-like octopamine receptor): enables, IBA; ISS PMID:16091152
- mAChR-C (muscarinic Acetylcholine Receptor, C-type): enables, ISS PMID:10908591
- DopEcR (Dopamine/Ecdysteroid receptor): enables, ISS PMID:10908591
- 5-HT2B (5-hydroxytryptamine (serotonin) receptor 2B): enables, ISS PMID:10908591
- Oct-TyrR (Octopamine-Tyramine receptor): enables, IDA PMID:12535676; IDA PMID:8137817; IBA
- ETHR (ETHR): enables, ISS PMID:12163486
- 5-HT2A (5-hydroxytryptamine (serotonin) receptor 2A): enables, ISS PMID:12163486
- 5-HT1A (5-hydroxytryptamine (serotonin) receptor 1A): enables, ISS PMID:12163486
- Octbeta3R (Octopamine beta3 receptor): enables, ISS PMID:10908591
- Dop1R2 (Dopamine 1-like receptor 2): enables, ISS PMID:12163486
- mAChR-A (muscarinic Acetylcholine Receptor, A-type): enables, ISS PMID:12163486

Further genes annotated to more specific terms (4):
- Octbeta1R (Octopamine beta1 receptor)
- Dop1R1 (Dopamine 1-like receptor 1)
- Oamb (Octopamine receptor in mushroom bodies)
- CG12290 (uncharacterized protein)
